ZBTB46 (zinc finger and BTB domain containing 46)
Homo sapiens, ChEA3 tissue library, adipose

Content: genes co-expressed with the factor in samples of this tissue

Co-expressed genes (300):
JAG2, CCM2L, RASIP1, GPR146, SCARF1, EXOC3L2, TINAGL1, KIF26A, SH2D3C, TIE1, MYO15B, AC255361.1, BCAM, KANK3, TNS2, PPP1R13B, LIMS2, NHERF2, EGFL7, HSPA12B, DOCK6, PCDH1, DCHS1, GJA4, ROBO4,
NEIL1, ANO1, SPNS2, MMRN2, PKN3, DAB2IP, WNT11, NOTCH4, CROCC, MCF2L, ADCY4, MAP3K11, INF2, ZNF316, ITPKB, AVPR2, PRKD2, ESAM, TMC6, PNPLA7, ARHGEF15, VIPR1, TNFRSF14, MYO7B, KAZN,
LYL1, TRARG1, CDH5, TPCN2, MYH14, IQSEC3, RIPOR1, LIPE, RAPGEF3, NEURL1B, PDGFB, NOTCH1, MUM1, ASPNAT, PLVAP, CSPG4, CASKIN2, YPEL3, PALM, USHBP1, PNPLA2, CLEC14A, CTIF, GDPD5, STARD8,
LRP5, ARAP3, CPLX1, VWF, PIK3C2B, NUMA1, SLC12A7, TAF1C, TNK2, ARHGAP27, FXYD6, BAHCC1, GPR4, CBFA2T3, TBCD, RBPMS, LENG8, SOX18, PLEKHG5, JUP, CLDN5, EXD3, ALS2CL, TAMALIN, HIP1R,
MTMR9LP, ADGRG1, MYO1C, VASH1, C2CD4C, HOXB3, CCDC88C, GSE1, ID1, RXRA, SOX13, RP11-274B21.3, EXOC3L1, LAMA5, CRAMP1, PCDH12, H1-10, PLEKHA7, TCF7L1, KLF2, MAN2A2, HLA-F, TEPSIN, PHYKPL, PACS2,
DOC2B, MLLT6, RPH3AL, CDK10, ECE1, PHKA2, ATOH8, ZMIZ2, EML3, EPHB4, PML, RALGDS, PITPNM2, PTPRF, MBD6, CRIP2, NPIPA1, MAN2C1, SH2B1, NPDC1, SLC25A29, NOL4L, SHANK3, NPIPB3, TMEM63A,
BCR, MTA1, LGI4, EGFL8, MLXIPL, GIGYF1, MED15, MICAL3, PLA2G6, SHE, PTP4A3, SEMA6B, MAP3K6, LZTS2, MGLL, TLE2, FGD5, SETD1B, RP11-96C23.11, PILRB, SPAAR, NPIPB5, VPS37B, NCK2, DIPK2B,
IQSEC1, RAPGEF1, DGKZ, PLEKHG3, TCF15, SUN2, RASA4B, RGL2, LHX6, ARHGEF40, NBEAL2, MUC20, TAOK2, NRBP2, ARHGEF1, CSPG4P13, AP000347.2, ESYT1, STK40, INPP5E, PHLDB1, SOD3, TRIM47, ICAM2, LFNG,
GDPD3, TMEM255B, MEOX1, TMEM204, GNG7, TSPAN18, TPPP, SH3TC1, ABO, ARHGAP4, FAM193B, GALNT16, FRMD1, SCN4A, MPRIP, FAM229A, RNPEPL1, ADIRF, NRN1L, TRIM8, ADM5, SFSWAP, PHF2, ANO2, ATP6V0E2,
TBC1D17, GPIHBP1, ABCA3, AGAP6, SYVN1, KIF1C, NPR1, SKI, ZNF276, PRR12, BCL6B, RGS6, NOS3, ADRA2A, HMCN2, GPRC5B, CIMAP1B, CPNE2, ENGASE, ARRDC1, SYNGR2, DGAT1, PLIN1, VPS52, CAMTA2,
GATA3, POU6F1, ADGRL1, TMEM74B, SIGIRR, CDKN1C, PLIN4, COL18A1, KCP, VEGFB, DLL1, IRX6, FUT1, AP1G2, RASA4, NOVA2, RAMP2, CROCCP2, RGS11, SIN3B, MMP28, SPSB3, SLX1A, COQ8A, UCKL1,
PLIN5, NPEPL1, GSDMD, RAMP3, PNMA8B, VWA1, KIF13B, WASH6P, SOX17, PRR14, CELF6, SOX7, NRG2, EHD2, GRTP1, TRIP10, KIFC3, ITGB4, INHBB, CDH23, TAL1, FHIP2B, SLCO4A1, TLE3, NOXA1
